# abnormal synaptic transmission at the neuromuscular junction

Organism: Homo sapiens
Source: Harmonizome dataset HPO Gene-Disease Associations
Set type: phenotype
Association: gene-phenotype associations by mapping disease genes to disease phenotypes
Measurement: association by data aggregation

Any abnormality of the neuromuscular junction, which is the synapse between the motor end plate of a motor neuron and the skeletal muscle fibers. (Human Phenotype Ontology, HP_0003398)

Genes (14):
GFPT1, CHRNB1, MUSK, CHRND, SCN4A, CHAT, RAPSN, KRT14, KRT5, CHRNE, DOK7, PLEC, CHRNA1, COLQ

Link: http://compbio.charite.de/hpoweb/showterm?id=HP:0003398
